neuromuscular junction
Drosophila melanogaster, Gene Ontology annotations

The junction between the axon of a motor neuron and a muscle fiber. In response to the arrival of action potentials, the presynaptic button releases molecules of neurotransmitters into the synaptic cleft. These diffuse across the cleft and transmit the signal to the postsynaptic membrane of the muscle fiber, leading to a change in post-synaptic potential.

Identifier: GO:0031594
Parent terms: is a synapse
Child terms with annotated genes: neuromuscular junction of somatic muscle (3); postsynapse of neuromuscular junction (20)
Aspect: cellular component
Evidence codes: IBA biological aspect of ancestor; IDA direct assay; IEA electronic annotation; IEP expression pattern; IMP mutant phenotype

Genes annotated directly (94):
- scrib (scribble): located in, IDA PMID:18070911
- Vap33 (VAMP-associated protein 33kDa): is active in, IDA PMID:12160747
- Hem (HEM-protein): is active in, IDA PMID:15385157; IMP PMID:15385157
- Neto (Neuropilin and tolloid-like): located in, IDA PMID:22499592
- GluRIIC (Glutamate receptor IIC): located in, IDA PMID:19433455
- nanos (nanos): located in, IDA PMID:19403823
- CASK (CASK): located in, IDA PMID:19379781
- stai (stathmin): located in, IMP PMID:22016536
- dlp (dally-like): located in, IDA PMID:16476662; IDA PMID:19571145; IDA PMID:24046358
- sgg (shaggy): located in, IDA PMID:15269269
- Smn (survival motor neuron): located in, IDA PMID:18791638
- mop (myopic): is active in, IDA PMID:29378961; IMP PMID:29378961
- Vmat (Vesicular monoamine transporter): located in, IDA PMID:15849736
- Abp1 (Actin binding protein 1): located in, IDA PMID:24841972
- shi (shibire): is active in, IDA PMID:25904335; IMP PMID:25904335
- sky (skywalker): is active in, IDA PMID:21458671; IMP PMID:21458671 | located in, IDA PMID:21458671
- Syt4 (Synaptotagmin 4): located in, IDA PMID:15263020
- WASp (WASp): located in, IDA PMID:21041451
- Thor (thor): is active in, IDA PMID:27525480; IMP PMID:27525480
- dor (deep orange): is active in, IDA PMID:25422373; IMP PMID:25422373
- Liprin-alpha (Liprin-alpha): is active in, IDA PMID:11931739; IMP PMID:11931739
- Sec5 (Secretory 5): is active in, IDA PMID:12575951; IMP PMID:12575951
- Fas2 (Fasciclin 2): located in, IDA PMID:18070911; IDA PMID:19379781; IDA PMID:19850080; IDA PMID:30904609
- GluRIIB (Glutamate receptor IIB): located in, IDA PMID:18070911; IDA PMID:19433455; IDA PMID:30904609; IDA PMID:9427247
- comt (comatose): is active in, IDA PMID:25953899; IEP PMID:25953899; IMP PMID:25953899
- cindr (CIN85 and CD2AP related): is active in, IDA PMID:31412248
- Lrrk (Leucine-rich repeat kinase): located in, IDA PMID:21159966
- alpha-Spec (alpha Spectrin): located in, IDA PMID:18070911; IEA
- bchs (blue cheese): located in, IDA PMID:17079274
- RhoGAP92B (Rho GTPase activating protein at 92B): located in, IDA PMID:21041451
- Blos1 (Biogenesis of lysosome-related organelles complex 1, subunit 1): is active in, IDA PMID:28317021; IMP PMID:28317021
- Syx18 (Syntaxin 18): located in, IDA PMID:17267557
- cup (cup): located in, IDA PMID:26102195
- Vps29 (Vacuolar protein sorting 29): is active in, IDA PMID:32286230; IMP PMID:32286230
- beta-Spec (beta Spectrin): located in, IDA PMID:18070911; IEA
- Alk (Anaplastic lymphoma kinase): is active in, IDA PMID:22949158; IMP PMID:22949158
- CG1909 (uncharacterized protein): is active in, IBA
- ringer (ringmaker): located in, IMP PMID:31156389
- Snx16 (Sorting nexin 16): is active in, IDA PMID:21464232 | located in, IDA PMID:21464232
- tweek (tweek): is active in, IDA PMID:19640479; IMP PMID:19640479
- GluRIIA (Glutamate receptor IIA): located in, IDA PMID:16136672; IDA PMID:18070911; IDA PMID:19433455; IDA PMID:30904609; 1 more
- spas (spastin): located in, IDA PMID:15242610
- cpx (complexin): located in, IDA PMID:25294943
- Liprin-beta (Liprin-beta): is active in, IDA PMID:21084592; IMP PMID:21084592
- brp (bruchpilot): located in, IDA PMID:18070911
- Nrx-1 (Neurexin 1): located in, IDA PMID:19379781; IDA PMID:20559439
- Syt1 (Synaptotagmin 1): located in, IDA PMID:11668675; IDA PMID:23283333
- Pldn (Pallidin): is active in, IDA PMID:28317021; IMP PMID:28317021
- S6kII (Ribosomal protein S6 kinase II): located in, IDA PMID:19160443
- eIF4E1 (eukaryotic translation initiation factor 4E1): is active in, IDA PMID:15541314
- Cip4 (Cdc42-interacting protein 4): located in, IDA PMID:21041451
- Fsn (F-box synaptic protein): located in, IDA PMID:17697379
- Dyb (Dystrobrevin): located in, IDA PMID:30904609; IMP PMID:30904609
- Pdk1 (Phosphoinositide-dependent kinase 1): located in, IDA PMID:21930778
- Nmnat (Nicotinamide mononucleotide adenylyltransferase): located in, IDA PMID:30692130
- Vps35 (Vacuolar protein sorting 35): is active in, IDA PMID:28482024; IMP PMID:28482024
- Mctp (Multiple C2 domain and transmembrane region protein): is active in, IDA PMID:28485711; IMP PMID:28485711
- Eps-15 (Epidermal growth factor receptor pathway substrate clone 15): is active in, IDA PMID:17620409; IMP PMID:17620409
- dl (dorsal): located in, IDA PMID:10192771; IDA PMID:12532402; IDA PMID:26167685
- Prosap (prosap): located in, IDA PMID:27225771
- pod1 (pod1 coronin): located in, IDA PMID:19812789
- Nlg1 (Neuroligin 1): located in, IDA PMID:20547130
- wnd (wallenda): located in, IDA PMID:30692130
- Pak (p21-activated kinase): is active in, IDA PMID:15295021; IMP PMID:15295021
- Nlg2 (Neuroligin 2): located in, IDA PMID:21228178
- Con (Connectin): located in, IDA PMID:1505024; IDA PMID:8426654
- rl (rolled): located in, IDA PMID:24046358
- CkIIbeta (Casein kinase II beta subunit): is active in, IDA PMID:24395637; IMP PMID:24395637
- Ank2 (Ankyrin 2): located in, IDA PMID:18439406
- wls (wntless): is active in, IDA PMID:19837038; IMP PMID:19837038 | located in, IDA PMID:19837038
- cac (cacophony): located in, IMP PMID:24275199
- gb (genderblind): located in, IDA PMID:17202478
- Syt7 (Synaptotagmin 7): is active in, IDA PMID:32343229; IMP PMID:32343229
- Exn (Ephexin): located in, IDA PMID:19249276
- pum (pumilio): is active in, IDA PMID:15541314
- unc-13 (unc-13): is active in, IBA
- dlg1 (discs large 1): is active in, IBA | located in, IDA PMID:18070911; IDA PMID:30904609; IEA
- Rab35 (Rab35): is active in, IDA PMID:21458671; IMP PMID:21458671
- Dg (Dystroglycan): located in, IDA PMID:18446215
- Grip (Glutamate receptor interacting protein): located in, IDA PMID:16682643
- Fas3 (Fasciclin 3): located in, IDA PMID:8426654
- nwk (nervous wreck): is active in, IBA | located in, IDA PMID:21464232; IDA PMID:27601635
- Galphas (G protein alpha subunit s): is active in, IDA PMID:15063169
- RhoGAP100F (Rho GTPase activating protein at 100F): is active in, IDA PMID:20176924; IMP PMID:20176924
- Tomosyn (tomosyn): located in, IDA PMID:22042858
- Rbp (RIM-binding protein): is active in, IDA PMID:22174254
- Ten-m (Tenascin major): located in, IDA PMID:22426000; IEA
- cact (cactus): located in, IDA PMID:10192771; IDA PMID:12532402
- futsch (futsch): located in, IMP PMID:31156389
- Dys (Dystrophin): located in, IMP PMID:30904609; IEA
- Ten-a (Tenascin accessory): located in, IDA PMID:22426000; IEA
- Sdc (Syndecan): located in, IDA PMID:16476662; IMP PMID:19571145; IDA PMID:24046358
- par-1 (par-1): located in, IDA PMID:17224403
- shv (shriveled): located in, IDA PMID:28219985

Further genes annotated to more specific terms (12):
- Arc1 (Activity-regulated cytoskeleton associated protein 1)
- Dysb (Dysbindin)
- GluRIID (Glutamate receptor IID)
- GluRIIE (Glutamate receptor IIE)
- htl (heartless)
- ICA69 (Islet cell autoantigen 69 kDa)
- Magi (magi)
- par-6 (par-6)
- Rab2 (Rab2)
- Rab3-GEF (Rab3 GDP-GTP exchange factor)
- RtGEF (Rho-type guanine nucleotide exchange factor)
- Syp (Syncrip)
